Organism: Canis lupus familiaris
Source: Gene Ontology annotations
Aspect: biological process
Further genes annotated only to more specific terms: 538
Evidence codes: IBA biological aspect of ancestor; IEA electronic annotation

Genes annotated directly (3):
- A0A8I3PE82: involved in, IBA
- PEAK3 (PEAK family member 3): involved in, IBA
- PRAG1 (PEAK1 related, kinase-activating pseudokinase 1): involved in, IBA

Genes annotated directly: involved in, IEA (7):
A0A8I3NGQ0 ABL2 ARHGAP18 CADM4 CCDC125 FES IGSF8

GO term: regulation of cell motility
Any process that modulates the frequency, rate or extent of cell motility.
Identifier: GO:2000145
Synonyms: regulation of cell locomotion; regulation of movement of a cell
Parent terms: is a regulation of locomotion; is a regulation of cellular process
Regulates: regulates cell motility
Child terms with annotated genes: regulation of cell migration (511); regulation of cilium-dependent cell motility (22); negative regulation of cell motility (136); positive regulation of cell motility (322)
